Organism: Caenorhabditis elegans
Source: Gene Ontology annotations
Aspect: molecular function
Evidence codes: IBA biological aspect of ancestor; IDA direct assay; IEA electronic annotation

Genes annotated directly (1):
- mett-10 (U6 small nuclear RNA (adenine-(43)-N(6))-methyltransferase): enables, IDA PMID:33930289; IEA; IBA

GO term: U6 snRNA (adenine(43)-N6)-methyltransferase activity
Catalysis of the reaction: adenosine in U6 snRNA + S-adenosyl-L-methionine = H+ + N(6)-methyladenosine in U6 snRNA + S-adenosyl-L-homocysteine.
Identifier: GO:0120048
Synonyms: U6 snRNA m(6)A methyltransferase activity
Parent terms: is a snRNA methyltransferase activity
